# Elevated urinary uridine level

Organism: Homo sapiens
Source: Human Phenotype Ontology gene annotations

Increased levels of urinary uridine, a ribonucleoside composed of a molecule of uracil attached to a ribofuranose moiety via a beta-N1 glycosidic bond.

Genes with this phenotype in their diseases (1):
- SLC28A1 (solute carrier family 28 member 1): Uridine-Cytidineuria (OMIM:618477)

Identifier: HP:0032574
Synonyms: Elevated uridine in urine
Parent terms: is a Abnormal urinary pyrimidine level
